follicular lymphoma cell
Homo sapiens, Harmonizome dataset TISSUES Text-mining Tissue Protein Expression Evidence Scores

Set type: tissue
Association: protein-tissue associations from automated text-mining of biomedical literature
Measurement: association by text-mining

Genes (46):
- IL21R (interleukin 21 receptor)
- CD40 (CD40 molecule)
- BCL6 (BCL6 transcription repressor)
- BCL2 (BCL2 apoptosis regulator)
- SYK (spleen associated tyrosine kinase)
- IL4I1 (interleukin 4 induced 1)
- CTNNBIP1 (catenin beta interacting protein 1)
- CD37 (CD37 molecule)
- CD70 (CD70 molecule)
- CD19 (CD19 molecule)
- CASP9 (caspase 9)
- CIB1 (calcium and integrin binding 1)
- FDPS (farnesyl diphosphate synthase)
- TAL1 (TAL bHLH transcription factor 1, erythroid differentiation factor)
- CDK6 (cyclin dependent kinase 6)
- MTOR (mechanistic target of rapamycin kinase)
- TNFSF10 (TNF superfamily member 10)
- IRF4 (interferon regulatory factor 4)
- CASP2 (caspase 2)
- CASP8 (caspase 8)
- BCL2L1 (BCL2 like 1)
- CXCL13 (C-X-C motif chemokine ligand 13)
- CX3CL1 (C-X3-C motif chemokine ligand 1)
- SOCS3 (suppressor of cytokine signaling 3)
- E2F6 (E2F transcription factor 6)
- CD27 (CD27 molecule)
- PMCH (pro-melanin concentrating hormone)
- PAX5 (paired box 5)
- TNFRSF9 (TNF receptor superfamily member 9)
- CX3CR1 (C-X3-C motif chemokine receptor 1)
- CD46 (CD46 molecule)
- MKI67 (marker of proliferation Ki-67)
- CASP3 (caspase 3)
- CD55 (CD55 molecule (Cromer blood group))
- IL4 (interleukin 4)
- IFNA2 (interferon alpha 2)
- LAMP1 (lysosome associated membrane protein 1)
- BLK (BLK proto-oncogene, Src family tyrosine kinase)
- CD59 (CD59 molecule (CD59 blood group))
- CD4 (CD4 molecule)
- CDK4 (cyclin dependent kinase 4)
- ALK (ALK receptor tyrosine kinase)
- VCAM1 (vascular cell adhesion molecule 1)
- CCND1 (cyclin D1)
- CDK2 (cyclin dependent kinase 2)
- CCL2 (C-C motif chemokine ligand 2)
